alkane catabolic process
Pseudomonas aeruginosa PAO1, Gene Ontology annotations

The chemical reactions and pathways resulting in the breakdown of an alkane, any acyclic branched or unbranched hydrocarbon having the general formula CnH2n+2.

Identifier: GO:0043448
Synonyms: alkane breakdown; alkane catabolism; alkane degradation
Parent terms: is a hydrocarbon catabolic process
Aspect: biological process
Evidence codes: IBA biological aspect of ancestor; IEA electronic annotation; IMP mutant phenotype; ISS sequence or structural similarity

Genes annotated directly (6):
- alkB1 (alkane-1 monooxygenase): involved in, ISS; IEA
- alkB2 (alkane-1 monooxygenase): involved in, ISS; IEA
- PA5349 (rubredoxin reductase): involved in, IEA
- PA5359 (hypothetical protein): involved in, IMP PMID:14574114; IBA
- rubA1 (rubredoxin): involved in, IEA
- rubA2 (rubredoxin): involved in, IEA
